# ubiquinone binding

Organism: Drosophila melanogaster
Source: Gene Ontology annotations
Aspect: molecular function
Evidence codes: IBA biological aspect of ancestor; IEA electronic annotation; ISS sequence or structural similarity

Binding to ubiquinone, a quinone derivative with a tail of isoprene units.

Genes annotated directly (4):
- mt:ND4 (mitochondrial NADH-ubiquinone oxidoreductase chain 4): enables, IBA
- SdhB (Succinate dehydrogenase, subunit B (iron-sulfur)): enables, ISS
- SdhD (Succinate dehydrogenase, subunit D): enables, ISS; IBA
- CG9410 (uncharacterized protein): enables, IEA

Identifier: GO:0048039
Synonyms: coenzyme Q binding
Parent terms: is a quinone binding
